Organism: Homo sapiens
Source: miEAA, GO Annotations indirect mature

microRNAs (63):
- hsa-miR-16-5p
- hsa-miR-33a-3p
- hsa-miR-520a-3p
- hsa-miR-4668-5p
- hsa-miR-302b-3p
- hsa-miR-302c-3p
- hsa-miR-4668-3p
- hsa-miR-15b-5p
- hsa-miR-155-5p
- hsa-miR-541-5p
- hsa-miR-5089-5p
- hsa-miR-218-5p
- hsa-miR-7853-5p
- hsa-miR-6506-5p
- hsa-miR-149-5p
- hsa-miR-182-5p
- hsa-miR-520b-3p
- hsa-miR-505-3p
- hsa-miR-532-3p
- hsa-miR-497-5p
- hsa-miR-4438
- hsa-miR-4713-5p
- hsa-miR-619-5p
- hsa-miR-302e
- hsa-miR-6838-5p
- hsa-miR-520h
- hsa-miR-520d-3p
- hsa-miR-5584-5p
- hsa-miR-520g-3p
- hsa-miR-548e-5p
- hsa-miR-302a-3p
- hsa-miR-26b-5p
- hsa-miR-607
- hsa-miR-195-5p
- hsa-miR-34a-5p
- hsa-miR-105-5p
- hsa-miR-3671
- hsa-miR-548c-3p
- hsa-miR-7151-3p
- hsa-miR-520c-3p
- hsa-miR-6078
- hsa-miR-424-5p
- hsa-miR-222-3p
- hsa-miR-4731-5p
- hsa-miR-3148
- hsa-miR-186-3p
- hsa-let-7b-5p
- hsa-miR-150-5p
- hsa-miR-545-3p
- hsa-miR-375-3p
- hsa-miR-373-3p
- hsa-miR-2116-3p
- hsa-miR-103a-3p
- hsa-miR-512-3p
- hsa-miR-372-3p
- hsa-miR-30a-5p
- hsa-miR-5589-5p
- hsa-miR-361-5p
- hsa-miR-520e-3p
- hsa-miR-302d-3p
- hsa-miR-627-5p
- hsa-miR-924
- hsa-miR-15a-5p

microRNA set: ubiquitin modification-dependent histone binding (GO:0061649)
